Organism: Homo sapiens
Source: Probes & Drugs

Targets (4):
- AXL (AXL receptor tyrosine kinase): biochemical pActivity 7.07
- TYRO3 (TYRO3 protein tyrosine kinase): biochemical pActivity 7.22
- MERTK (MER proto-oncogene, tyrosine kinase): biochemical pActivity 9.22
- FLT3 (fms related receptor tyrosine kinase 3): biochemical pActivity 8.52

Compound: UNC1062
